TEAD4 (TEA domain transcription factor 4)
Homo sapiens, ChEA3, ReMap ChIP-seq library

Content: genes near the strongest ChIP-seq peaks of the factor, merged over experiments

Putative targets (1453):
MIR21, PARD6B, ZMYND8, RNU6-450P, TRIM7, LINC01962, IRF2BP2, CIRBP, HMGN4, CIRBP-AS1, MIR6827, TRIM41, MIR4638, UBC, MIR5188, MIDN, EPHA2, MIR4492, UPK2, FAM174C, MALAT1, ANXA2, BMP7-AS1, BCL9L, DLGAP1-AS2,
HES7, LINC02004, AMOTL2, ALOXE3, ZNF217, ABALON, H4C8, MIR6883, LINC00184, RNASE11, ATP5F1D, RNU7-14P, RN7SL473P, RIPOR3, OR6S1, BMP7, RN7SL600P, NANOS3, KRT18, BCL2L1, RN7SL688P, KRT8, CLDN6, CXXC5-AS1, TNFRSF12A,
PER1, SOCS3, CLDN9, ID1, WWC1, ADAMTSL4-AS1, KLF6, HSPG2, THOC6, MIR3193, HCFC1R1, CXXC5, LINC02288, MIR23A, RNU6-384P, MIR27A, MIR4257, NEAT1, MIR24-2, TBX2, BORCS6, MT-TG, MT-ND3, TNRC18, MT-CO3,
MT-TR, MT-ND4L, RNU6-927P, CCN1, MT-ATP6, MT-ND4, MT-ATP8, MT-TK, MT-CO2, IER2, MT-TD, MT-TS1, STX10, DLGAP1-AS1, CBARP, MT-TH, MT-TS2, MT-CO1, MT-TY, AURKB, MT-TC, MT-TL2, MT-TN, MT-TA, MT-ND5,
MT-TW, ADAMTSL4, H2AC4, MCL1, MT-ND2, MT-TM, MT-TQ, H3C2, MT-TI, IRF2BPL, TBX2-AS1, LINC02875, MT-ND1, MIR612, MT-TL1, LAMA5, RN7SL236P, HM13-AS1, ACTN4, H2BC3, H3C3, DDAH1, VAMP2, MT-ND6, HCG11,
MT-TE, MT-CYB, MYEOV, MT-RNR2, MT-TV, TRAF4, SMAD3, EFNA2, LINC00324, CHD2, MT-RNR1, MT-TF, MT-TT, MT-TP, MIR3175, LINC01303, H4C2, TLCD1, MIR3188, RN7SL353P, JUND, NDST1, NDST1-AS1, RNU6-471P, CD151,
H4C5, IER3, AJUBA, H2BC7, H2AC7, NEK8, LASP1, TMEM107, IER3-AS1, HEXIM1, FLOT1, H3C4, H1-2, H2AC6, TENT5B, JUNB, H2BC4, SLC2A1-DT, PGS1, SLC2A1, SNORD118, CRACR2B, SNORD4B, SNORD42A, CHASERR,
H2BC8, KRT7, H2AC8, MIR5684, GASAL1, S100A10, POLR2L, SNORD4A, RHOF, MYOF, TSPAN4, LINC00592, LINC02874, HES1, RNU6-497P, TEAD1, LINC01089, HCG20, HEXIM2, H4C4, PLAU, SETD1B, SERPINE1, PIEZO1, RNU6-502P,
HNRNPA1, FOSL1, CBX5, LINC01556, UQCRHL, H2BC13, H2AC13, POM121L2, H3C10, ITGB1-DT, SDC4, H2BC12, IER5, H2AC12, MIR3143, DHRS3, SNORD42B, H4C9, SMAD7, SLC38A2, ARID1A, SNORD83B, LAMA5-AS1, SNHG1, SNORD28,
SNORD30, SNORD25, SNORD27, ANXA1, SNORD26, SLC3A2, SNORD22, H2AC11, PNPLA2, H2BC11, MIR661, CCDC85B, SCYL1, GREP1, SNORD83A, RPL23A, SNORD96A, CSRNP1, H3C6, KRT7-AS, ELF3-AS1, H2AC14, H4C1, CAPN2, MIR181C,
H2BC14, IQCN, RNU6-563P, MIR181D, RARA, FIBP, CITED2, LINC02453, ELF3, PLCD3, GADD45A, RAB34, TNS3, KRT86, PRDX2, HOXB3, HOXB6, ENO1-AS1, ACBD4, ENO1, H2BC5, PXN, POLR1G, GLIS2, PPP1R13L,
SNORD95, MYH9, OR1F1, H3C1, H1-4, MIR3619, TRNP1, SERTAD1, LINC01012, LINC01977, TINAGL1, AHNAK, HM13, TPM1-AS, MIR6886, PLEKHG2, SNORD43, HNRNPF, TUBB, IGF2BP2, HOXB5, H2BC10, HOXB4, MIR10A, RNU6-304P,
TAGLN2, LINC01348, FLAD1, MIR4530, HJV, MIR4258, WDR74, RNU2-2, MLLT10, CCND1, TPM1, BCAS4, ACTB, CKS1B, MIR6088, RPL3, SHC1, REPIN1, RAPGEF3, SKIDA1, LINC01836, BICDL2, H3C8, H4C11, MDC1,
RPS21, LENEP, MIR6740, ADM, RNASE4, MIR6747, ANG, FOSB, AMPD3, MYL6, TUFT1, LINC00880, H2BC6, ZFP36, CDC42EP1, TBX4, MIR4505, RN7SL215P, MIR6822, H2AC17, H2BC17, H3C12, HOXB8, C1orf116, RN7SL471P,
RNASEH2A, TMUB1, AGAP3, RN7SL706P, MIR1469, RNVU1-6, H1-1, SNORA52, ID3, LINC01754, NCOA3, MIR3128, FASTK, ERCC1, LINC01719, C11orf68, ZFP36L1, RNU7-26P, MIR6728, CDK5, FAM174B, DRAP1, TNS4, ZNF775, LDLR,
SLC4A2, LINC00963, NFE2, MIR554, CBX4, PFKFB2, MIR1204, COPZ1, KRT80, LEPR, LEPROT, ZBTB7B, SH3RF1, SNORA73B, CREB3L2, AKR1D1, LINC02457, EEF1G, PIDD1, SERTAD3, MYL6B, RPLP2, RNU7-45P, RPL23, LGALS8,
AP1S1, DUSP1, ZFP36L2, HSP90AB1, MIR25, MIR93, MIR106B, SNORA73A, SYS1, PRSS16, CTSW, ARID3A, LINC00173, LINC01126, LINC02901, PKMYT1, CCDC9, SLC48A1, DDX47, ABHD8, H1-3, SPTAN1, DDIT4-AS1, DDA1, ZNF213-AS1,
BHLHE40-AS1, CAVIN1, COPS6, RAD23B, RNU4-2, VPS9D1-AS1, ZNF276, VAMP5, PVT1, SNORA21, HAUS4, DBN1, NR2F2-AS1, VPS9D1, RACK1, JUN-DT, MIR4707, MYL12A, TPX2, PTBP1, JUN, RNU2-15P, SNHG3, ITGA3, PXN-AS1,
KCTD2, RCC1, RPLP0, FLNA, RNU4-1, AP4M1, MIR29B1, MYL12B, BHLHE40, SYS1-DBNDD2, TFAP4, SLC16A5, MCM7, TGM2, H1-6, PPM1N, H4C12, SHB, LINC01714, DDIT4, GATA2-AS1, RN7SL126P, SCD, F2RL1, ASIC3,
MIR4653, SNORD3J, WWC2-AS2, LIF-AS1, KANK3, WWC2, KRT19, NIBAN2, MIR29A, EMD, NUAK2, LSM4, RNU6-362P, COL1A1, CAVIN2, ABT1, MIR4472-2, TRIB1, NR2F2, CTDSP2, LGALS8-AS1, MIR6835, KRT15, EDN2, VAMP8,
GGCX, HMGA1, CYP24A1, ESYT2, MICAL2, CGN, HEXB, RN7SL390P, SNORA21B, LINC02354, GATA2, DAG1, CFLAR, ANGPTL4, PROCA1, SBF2, TMPO, RHOBTB3, RNA5SP130, H4C6, DUSP6, H4C3, B4GAT1, FBXL18, ENC1,
JMJD6, METTL23, CNN2, MXRA7, BRMS1, RN7SL573P, RPS16, HCG15, MIR6076, PFN1, PPP1R14B, CCDC80, RNU1-7P, LINC01816, ENO3, ANXA3, SUPT5H, TFAP2A, GPR137, RN7SL734P, AMN1, ITGB1, NAB2, SMARCC2, MIR1915HG,
CDKN1B, CASC19, PYGO2, TMPO-AS1, ANO8, JUP, GTPBP3, FSCN1, PLCB3, WBP2, RTN2, ZNF3, PRX, PLD1, FASN, CFAP45, INAFM1, MIR4259, CDC42EP4, NEMP1, RNU6-20P, CHTOP, RNU6-2, NHSL3, HDAC7,
MIR1208, ZNHIT2, CBX8, TM7SF2, SLC6A6, CARINH, PRRC2B, SPATA2L, MIR5689HG, GLRX2, TMEM259, MIR1915, LINC00518, MIR4647, TRIM2, ABCB8, SHF, ARHGDIA, MIDEAS, IER5L, ATP5PD, C19orf33, MIR324, IGF2BP3, RPL10,
TRIB3, S100A13, SPRY4-AS1, HSPA1B, KISS1R, PHLDB1, HOXB9, DVL2, C10orf55, RN7SL2, CBX3, MIR760, STX5, RIN1, H4C13, EFEMP2, RPS19BP1, FAT1, TMSB4X, H4C7, ARMC7, SPRY4, CRIM1, CAMK2G, LINC02274,
BCAR3, PPP1R15B, VGF, SLC29A1, LINC00677, TMEM212, RNU5B-1, LINC02038, H3C11, ARHGAP18, MIR5689, S100A1, MIR6510, HNRNPA2B1, GULP1, RNY4P36, RPS3, RNU6-740P, SYNJ2-IT1, TNFAIP2, MIR3616, MRPL49, DLG4, H3C7, ATG9B,
MIR561, FKBP2, FAU, RN7SL329P, KLF3-AS1, CAV1, LINC01273, BCAS1, ZMIZ1, H2BC9, UNC13D, MIR4444-1, LINC01730, HNRNPA3, MIR4756, PARP16, SNORD15A, ANKRD1, RNF181, NQO2, LINC01011, KLF3, P4HB, MFSD11, ZMIZ1-AS1,
CALM2, APOLD1, PCBP1-AS1, MIR619, TRIP6, MIR6875, MBNL2, GPRC5A, SAE1, ZNF213, TILAM, ATF4, PRR7-AS1, ZC3H4, LINC01354, H2BC15, SMIM29, LINC02577, MIR636, CDT1, SGCA, METTL27, S100A16, BBC3, NKILA,
CDC6, PHF23, MYC, TFAP2A-AS1, OLMALINC, ZBTB35, PLLP, AGRN, TRAM2, AP2S1, CST6, TRIP10, HSPA1A, NES, BOLA1, H2AC21, MNT, SNHG32, TECR, CHKA, RARA-AS1, H2AC20, SACK1A, HOXB-AS4, PMEPA1,
H2AC15, HSPA1L, TGFBI, H2BC21, COX20, NOS3, LTBR, TRAM2-AS1, H1-5, FOS, RNU5A-1, ACADVL, SRSF2, GPR108, PRCC, RNU6-1248P, SPEN, SLC35B2, MIR4450, MIR4740, CTNNAL1, MRPS23, ZDHHC7, SNORD48, OR2V2,
FOXO3, PRR7, BAHCC1, TRIM27, GDF15, SRRT, RNU6-15P, BCL6, SPAG7, MRPL34, RN7SL619P, TRIM47, CLCF1, SNORD15B, NR1D2, GLIS2-AS1, MYMX, NKIRAS1, MIR3189, GABARAP, CASC11, FLNB, PPP1R15A, RNU6-194P, RNASE12,
JARID2-AS1, TSC22D2, MIR4745, S100A14, TRABD2A, MAT2A, ID2-AS1, ANXA2R, RN7SL3, ID2, MYADM, WWC3, LINC02111, CREB3L4, B4GALT1-AS1, EEIG1, MIR6791, R3HDM4, RAD23A, PTK2, NR4A3, SLC39A1, ALYREF, B4GALT1, SIRT4,
ANAPC11, USP2, MIR6515, USP2-AS1, PIM1, U2AF2, SLC25A11, HSPB1, KCNH2, MIR6881, RNA5SP44, MYNN, SNORA70, H2AC16, NPB, ACTRT3, SYNJ2, RNF167, CYTH3, SNORD12, AFP, TUT1, TMSB10, SNORD52, SCARB1,
ABCA7, KCNK15, TRIM8, SNORD12B, CDK6, NEMF, FBXL5, EZR, ZBED11, JARID2, LINC01173, CALR, KCNK15-AS1, RN7SL237P, CDC73, CEBPB, LTBP3, VASP, GADD45B, HOXB-AS2, SCNN1A, RNU6-157P, PPP4C, IL40, MDC1-AS1,
CTDSP1, MIR4645, ZNF184, CEBPB-AS1, MIR6864, FXYD4, PRR34, PDLIM2, PPP1R9B, CCN5, PDLIM1, ADGRF3, C14orf93, MIR26B, LINC01220, VPS28, BCL3, SNORD12C, NEK6, SNHG25, SNORD104, ARL4A, SNORA50C, MIRLET7BHG, PGAP3,
SACK1C, ANO6, MIR6865, SH2D3A, MIR6737, CNPY4, MIR3917, LINC00887, MRPL24, CARD10, ALDOA, PRR34-AS1, ISG15, LMNA, FRMD8, JTB, RNU6-993P, MIR3190, TAF6, ZNFX1, RN7SL391P, CLIP1, FTH1, EZR-AS1, VIM,
CLIP2, ESYT1, PTPN1, CTBP2, PPRC1, NACC1, RN7SL513P, ZC3H10, CCDC106, PICALM, LRRC25, ZFAS1, C8orf58, PROSER2-AS1, RN7SL636P, PLXDC1, CFLAR-AS1, ASAP2, ROCK2, STMN1, RNU7-171P, HES4, FOSL2, PSAP, TRMT112,
PRDX5, MIR8085, PLEKHG3, LINC01132, HFE, CBLC, WDR18, VIM-AS1, SERPINB1, LDB1, TRMT1, RNA5SP124, TNFRSF1A, RNU2-62P, MIR1293, CUEDC1, UBALD2, LIF, RNY3, MIR425, NDUFAF3, MEX3A, MIR191, PLEKHA4, MIR6751,
USP39, RNU7-107P, TRA2B, LINC02869, BAD, RNA5SP236, PDLIM7, LINC01004, RNF207, JMJD8, GCN1, MIR6124, LINC01775, TMEM150A, IQCJ-SCHIP1-AS1, SLC20A1, S100A2, LINC02213, ELP5, AVPI1, IGSF23, LINC02289, SNORD17, JADE2, GPR37L1,
DALRD3, TERC, MIR196A1, C6orf132, PTP4A2, ABHD2, RPL41, HS1BP3-IT1, RPL22, PSD, ASXL1, RNU6-1324P, PTMA, TBX6, BMI1, VEGFB, CTDNEP1, MMP25, ESRRA, RPS14, HTR1D, LITAF, MGME1, SNX5, LINC02547,
STAT5A, NEDD4L, PEDS1, KAZALD1, RN7SL541P, SRSF3, PEDS1-UBE2V1, PDGFA, DNAJB8, FGD6, MIR6893, RNU4ATAC15P, CARM1, CATSPERZ, CHCT1, VEZT, KMT2E, FOXK2, FARSA, EIF4A2, ARRB1, MIR6730, FBXL15, RN7SL398P, CYRIB,
SLC25A45, GRIN3B, STUB1, KCTD11, SNORA59A, TCF7L2, KMT2E-AS1, CCDC26, SPATA9, UFSP1, MAFK, C5AR1, RNY1, ETS2, LSM2, SNORD2, LINC02205, LATS2, SPC24, BAIAP2, AMIGO2, EIF1AD, HOXB7, WDR24, GHET1,
BANF1, PTGR2, TONSL-AS1, BAIAP2-DT, HOXB-AS3, RNU6-242P, ADGRG1, PCED1B, SEMA7A, RN7SL472P, RNU7-38P, LINC02015, PRPSAP1, MPZL1, RPS2, SNHG9, SNORA78, ZNF436, PACSIN3, HNRNPU, RTN4, ERBB2, CLCN6, H2AX, KCNK4,
PVR, ZNF436-AS1, RNF151, SPRED2, RARRES2, CRABP2, HSPA6, MAD2L1BP, SLC39A4, EXOC3L4, MARVELD1, GPR84, MIR1260B, SLC33A2, SLC29A2, PCYT2, MIR1248, SNORA81, LAMB3, GTPBP2, GIPC1, CRTC2, LAMB1, MTHFR, RPEL1,
PBXIP1, RNY4, SEMA4A, NCOA7, TUBA4A, MIR1244-1, SNORA64, PKM, MIR152, LINC02454, MAP1LC3B, LINC00111, RN7SL862P, MAP3K20, SNORA63, SPHK1, TBL3, GPR19, SRSF10, AP5S1, DNAJB2, SYNGR2, PGPEP1, SNORA10, SLC25A22,
SNORA4, RN7SL174P, MFRP, MIR6784, LRP11, YPEL3, COPZ2, SLC25A25-AS1, HOXB2, SULT2B1, TXN2, ANKS6, HAPSTR1, DNASE1L2, VCL, CUEDC2, TMEM95, TEAD3, FBXO31, MAPKAPK3, BCYRN1, CISH, CCN2, FBXL16, TOP1,
COMMD3-BMI1, UQCC3, PDE6A, DPM2, MRPL58, GLRX5, QKI, FARSA-AS1, RHBDL1, SREBF1, CAHM, ISG20L2, SCARNA13, LINC02912, RNU6-950P, MAZ, MBLAC1, NUAK1, RNU7-97P, USHBP1, RNPEP, ANXA5, CEP55, COMMD3, RNU2-52P,
SAMD4A, CNN3, METTL25B, TONSL, NRSN2-AS1, NAIF1, ATXN1, SLC25A25, PAQR4, DNAJB8-AS1, HOXB-AS1, SNORA57, CSKMT, RAB13, PTCH1, C11orf98, VEGFA, DNAJC4, MIR7111, EPCAM, LBHD1, ERRFI1, RNA5SP429, SPAAR, MTUS1,
ARHGEF12, LINC01843, SNHG10, ANKLE1, GAPDH, METRN, C2CD2L, NOXO1, GFER, ZNF581, RNU5D-1, RECQL4, MB, LRRC14, CDH1, SSBP4, PANO1, NOLC1, OR2B2, SERPINB6, MIR642A, VEZF1, MAML2, THBS1, VAV1,
SYVN1, ANXA11, CFL1, ITGB8, ICAM1, DYNC1H1, CCAR2, MIR5194, E4F1, SACK1C-AS1, ANTKMT, ZNF580, NRSN2, ESRP2, BCAM, LUCAT1, IGSF9, MAP1LC3B2, TNFAIP1, EIF6, STC2, SPMAP1, SIAH2-AS1, CATSPER1, IFT20,
CXCR5, RNU6-9, SF3A3, RNU6-930P, MBD6, SMURF2, RNU6-510P, SRP9, NOP53, DKK3, MBNL1-AS1, MED16, DUS1L, NDUFB10, DDIT3, CCDC88B, HRCT1, UBXN1, RN7SL811P, CLU, RNU5F-1, JADE1, BEST2, LINC00533, MIR146B,
LINC02585, STK40, CPSF1, STARD10, LINC01186, MATCAP2, GADD45GIP1, SEMA3C, RPL10A, CITED4, CELSR3, ANLN, RNU7-181P, ZNRD2-DT, ZNRD2, NBEAL2, GPT, RNU4-40P, FUT1, KDM5B, DYNLT4, SNORD37, CRIP2, FGF21, ARAP1,
KIF22, MIR639, BTBD19, MEF2D, TSKU, MIR4785, DOT1L, MAP3K8, DDB2, AP3D1, TRIM55, ARID5B, AFF1, RNU7-143P, EML2, DNAJB1, ABCC4, TMC6, HDGF, BEST1, GIPR, LRRC8A, ABTB2, YOD1, LINC02298,
NFKB2, RN7SL208P, PCAT6, ARL5C, TLE5, CDC25B, WEE1, ADORA2B, TLE2, LRR1, KYAT1, RNU6ATAC2P, CENPB, SH3GL1, MARCHF10, EPAS1, LUZP1, RPS29, SIAH2, IZUMO1, NECTIN2, P2RY2, LRRN4CL, TLE3, VAPA,
POLDIP2, STAT5B, IMPDH2, SNAPIN, VMA12, SOCS2, ITPRIPL2, MED29, GP1BA, NFKBIE, RN7SL836P, SOCS2-AS1, C3, TPM4, PTTG1IP, ANXA9, MIR3936HG, PIP5KL1, PLA2G15, MIR7155, PRRT2, PHF13, RNU6ATAC18P, MIR616, DBP,
CD55, PAF1, RN7SL1, RPS25, RHOT2, TRAPPC4, EML2-AS1, SLC22A5, ZNF608, SLC12A9-AS1, KRT13, RASA2, LINC02098, SLC1A5, TM4SF1, LINC00857, MTA2, SYNGR3, TM4SF1-AS1, HNRNPL, LMNB2, MDS2, EEF2, YDJC, MIR6843,
C1QTNF5, DAPK3, CCDC116, FIBCD1, EFNA1, NR6A1, KLHL21, PCGF1, LBR, RNU6-560P, SEC14L5, SLC25A39, PLK3, MIR3187, RNU6-1105P, SIK3, ACSL3, RPL26L1, WDR6, ACHE, FGL1, ZIC2, LINC02489, CREB3L1, CLTB,
PDIK1L, CLIP1-AS1, PRKCG, LINC01819, TMC8, RAB8A, FADS2, YIF1B, RNU6-1093P, PDGFC, PTGES2, RPL3L, RN7SKP249, DLGAP4-AS1, RN7SL499P, SIX5, PTGES2-DT, FAM89B, TGIF2, PFKP, TMEM258, MIR1181, YWHAQ, SCAND3, SFN,
FEN1, MIR1199, LIN28A
